Organism: Mus musculus
Source: Alliance of Genome Resources disease annotations
Evidence codes: IEA electronic annotation

Associated genes (1):
- Cst3 (cystatin C): implicated via orthology, IEA based on CST3 (Hsa)

Further genes annotated to more specific terms (1):
- Itm2b (integral membrane protein 2B)

Disease: CST3-related cerebral amyloid angiopathy
A cerebral amyloid angiopathy that has material basis in an autosomal dominant mutation of the CST3 gene on chromosome 20p11.21.
Identifier: DOID:0070027
Synonyms: amyloidosis VI; Autosomal Dominant Cerebrovascular Amyloidosis; Cerebral Amyloid Angiopathy, Familial; Cerebral Amyloid Angiopathy, Genetic; cerebroarterial amyloidosis, Icelandic type; Dutch Type Hereditary Cerebral Amyloid Angiopathy
Parent terms: is a autosomal dominant disease; is a brain small vessel disease; is a Familial Amyloidosis; is a Metabolic Brain Diseases, Inborn; is a cerebral amyloid angiopathy
Child terms with annotated genes: ITM2B-related cerebral amyloid angiopathy 1 (1)
